Organism: Homo sapiens
Source: DSigDB
Evidence: ChEMBL activity

Targets (1):
- NPSR1 (neuropeptide S receptor 1): Potency 1995.3 nM; Potency 11220.2 nM

Compound: CLOBETASOL PROPIONATE
